Organism: Homo sapiens
Source: Probes & Drugs

Targets (15):
- CCNY (cyclin Y): biochemical pActivity 5.78
- CCNA2 (cyclin A2): biochemical pActivity 5.54
- CDK16 (cyclin dependent kinase 16): biochemical pActivity 6.54
- CCNB1 (cyclin B1): biochemical pActivity 5.87
- CDK1 (cyclin dependent kinase 1): biochemical pActivity 5.87
- CCNK (cyclin K): biochemical pActivity 8.22
- CDK7 (cyclin dependent kinase 7): biochemical pActivity 6.76
- CCNH (cyclin H): biochemical pActivity 5.76
- CDK5R1 (cyclin dependent kinase 5 regulatory subunit 1): biochemical pActivity 5.33
- MNAT1 (MNAT1 component of CDK activating kinase): biochemical pActivity 5.76
- CCNT1 (cyclin T1): biochemical pActivity 9.0
- CDK14 (cyclin dependent kinase 14): biochemical pActivity 5.78
- CDK5 (cyclin dependent kinase 5): biochemical pActivity 5.33
- CDK2 (cyclin dependent kinase 2): biochemical pActivity 5.54
- CDK9 (cyclin dependent kinase 9): biochemical pActivity 8.22

Compound: JSH-150
